Organism: Sus scrofa
Source: Gene Ontology annotations
Aspect: biological process
Evidence codes: IEA electronic annotation

Genes annotated directly (1):
- EMP2 (epithelial membrane protein 2): involved in, IEA

Further genes annotated to more specific terms (3):
- ENG (endoglin)
- TGFBR1 (transforming growth factor beta receptor 1)
- TWIST1 (twist family bHLH transcription factor 1)

GO term: positive regulation of cardiac epithelial to mesenchymal transition
Any process that starts or increases the rate, frequency or extent of cardiac epithelial to mesenchymal transition, a transition where a cardiac epithelial cell loses apical/basolateral polarity, severs intercellular adhesive junctions, degrades basement membrane components and becomes a migratory mesenchymal cell.
Identifier: GO:0062043
Parent terms: is a positive regulation of epithelial to mesenchymal transition; is a regulation of cardiac epithelial to mesenchymal transition
Regulates: positively regulates cardiac epithelial to mesenchymal transition
Child terms with annotated genes: positive regulation of endocardial cushion to mesenchymal transition (1); positive regulation of epithelial to mesenchymal transition involved in endocardial cushion formation (2)
